Organism: Rattus norvegicus
Source: Gene Ontology annotations
Aspect: biological process
Evidence codes: IBA biological aspect of ancestor; IEA electronic annotation; ISO sequence orthology; ISS sequence or structural similarity

Genes annotated directly (2):
- Dclre1b (DNA cross-link repair 1B): involved in, ISS; ISO
- Terf2 (telomeric repeat binding factor 2): involved in, IBA; IEA; ISO

Shown not to apply (3):
- Pot1 (protection of telomeres 1): involved in, ISO
- Terf1 (telomeric repeat binding factor 1): involved in, ISO
- Terf2ip (TERF2 interacting protein): involved in, ISO

GO term: telomeric loop formation
The process in which linear telomeric DNA is remodeled into duplex loops, by the invasion of a 3' single-stranded overhang into the duplex region.
Identifier: GO:0031627
Synonyms: T loop biosynthesis; T loop formation; t-loop biosynthesis; t-loop formation
Parent terms: is a telomere maintenance
